# regulation of cellular protein catabolic process

Organism: Homo sapiens
Source: Harmonizome dataset GO Biological Process Annotations 2015
Set type: biological process

Any process that modulates the frequency, rate or extent of cellular protein catabolic process. (Gene Ontology, GO_1903362)

Genes (276):
CDK1, SOCS4, UBE2K, PSMG2, USP21, USP19, USP28, USP15, PSMD2, BUB3, PSEN1, BAG6, HSPBP1, PKD1, USP45, USP17L10, PSMA3, FURIN, XBP1, UBE2D1, PSMA8, WAC, UBQLN4, USP35, ZFAND2A,
MDM2, USP17L5, VCP, USP20, RIC1, MYLIP, SMURF1, TMF1, USP22, GNA12, TRIB1, DVL1, USP31, PSMC3, USP16, PLK1, TRIB2, DNAAF4, USP26, OSBPL7, RAD23B, FZR1, RPS27A, PLK2, UBA52,
CDC20, PTK2B, USP49, USP34, UBB, TNFAIP3, COMMD1, CTSC, UCHL5, SUMO1, USP1, USP48, PSMB8, SHH, MAD2L1, APC, USP3, PSMB10, USP29, PRICKLE1, TRIM67, USP6, CDC23, LRRK2, PSMC6,
CCNB1, NUB1, PSMB1, MAD2L2, RB1, USP47, PML, DTHD1, PSMB6, USP13, USP17L11, USP9X, PSMB2, USP25, STIL, ZNF207, SUMO3, PCSK9, TEX14, ANAPC5, PINK1, PSMA1, PSMD4, PSME3, STUB1,
GCLC, TTK, RHBDF1, GIPC1, ATM, ANAPC11, SENP1, USP40, USP51, PSMD13, PSMD9, HSP90AB1, PSME2, PSMB9, GPX1, USP33, HERPUD1, PTEN, USP17L20, APOE, DISC1, UBE2E1, PSMA6, USP17L18, ANAPC2,
SMAD7, MAD1L1, NKD2, CDC27, USP44, BUB1B, RGP1, PSMD10, PSMB7, ANAPC7, NELL1, PRKN, PSMC4, CSNK2A1, UBC, UBE2C, PSMD1, NSMCE2, TRIB3, PSMD8, USP8, USP17L17, CUL1, PSMB11, TAF1,
USP18, USP10, CLU, USP14, PRKACA, BAG5, CSNK1D, RACK1, PSMB5, USP17L21, ARAF, AXIN1, PSMD7, CEBPA, USP17L22, PIAS1, FBXW7, ESPL1, USP24, CSNK2A2, PSMC1, N4BP1, CDC26, BTRC, CDC16,
PLK3, IL33, USP17L12, PSMF1, CAV3, FBXO22, TPR, KCNE2, PSMB4, GLMN, PSMC2, PSMD12, FBXO5, ANAPC10, PSMD6, ATRAID, FBXL5, NEK6, PSMA7, DAB2, USP38, UBXN1, PSMB3, SUFU, USP30,
TRIM39, AKT1, KEAP1, ANAPC4, PDCL3, CCDC22, ATP5IF1, CDK5RAP3, PSME4, USP43, PARK7, PSMD3, TLK2, FHIT, TAF9, RAD23A, USP36, CCAR2, EGF, PSME1, DLGAP5, PRKCG, CDC6, CENPF, PSMA5,
PSMA2, SKP1, PSMA4, UBE3A, USP17L19, RCHY1, SUMO2, BUB1, UFL1, USP5, PSMD5, WNT10B, DDRGK1, BBS7, PBK, HFE, GABARAPL2, USP11, GSK3B, SOCS5, WNT1, USP37, PSMD14, PSMC5, SMC5,
AURKA, KLHL22, USP42, USP2, PTK2, RNF180, PSMD11, CUL3, UBE2V2, SIRT2, USP4, DAB2IP, ANXA2, ANAPC1, SVIP, RNF139, CENPE, OPHN1, COP1, USP32, UQCC2, USP9Y, USP17L2, USP7, USP17L13,
GBA1

Link: http://amigo.geneontology.org/amigo/term/GO:1903362
